Curated Gene Ontology annotations of one organism
Evidence codes: IDA direct assay

hydrolase activity, acting on ester bonds (molecular function, GO:0016788)
- HE (Hemagglutinin-esterase): enables, IDA PMID:19721004

Organism: Porcine torovirus (strain P10)
